sirohydrochlorin ferrochelatase activity
Pseudomonas aeruginosa PAO1, Gene Ontology annotations

Catalysis of the reaction: siroheme + 2 H+ = Fe(2+) + sirohydrochlorin.

Identifier: GO:0051266
Synonyms: sirohydrochlorin ferro-lyase activity
Parent terms: is a lyase activity
Aspect: molecular function
Evidence codes: IEA electronic annotation

Genes annotated directly (1):
- cysG (siroheme synthase): enables, IEA
